Gene list: snoRNA processing (GO:0043144)
Species: Saccharomyces cerevisiae
Database: YeastEnrichr library GO Biological Process 2018
Set type: genes annotated to a Gene Ontology biological process

Genes (17):
SWD2, RAT1, CTR9, XRN1, NAB3, NRD1, NOP1, CWC24, SEN1, PAF1, RTF1, REF2, PRP2, RNT1, PRP4, PTI1, YSH1
